# renal coloboma syndrome

Organism: Danio rerio
Source: Alliance of Genome Resources disease annotations
Evidence codes: IEA electronic annotation

A syndrome characterized by optic nerve coloboma and renal disease that has material basis in heterozygous mutation in the PAX2 gene on chromosome 10q24.

Associated genes (2):
- pax2b (paired box 2b): implicated via orthology, IEA based on PAX2 (Hsa), Pax2 (Mmu)
- pax2a (paired box 2a): implicated via orthology, IEA based on PAX2 (Hsa), Pax2 (Mmu)

Identifier: DOID:0090006
Synonyms: CAKUT with or without ocular abnormalities; coloboma of optic nerve with renal disease; Coloboma-Ureteral-Renal Syndrome; CONGENITAL ANOMALIES OF THE KIDNEY AND URINARY TRACT WITH OR WITHOUT OCULAR ABNORMALITIES; isolated renal hypoplasia; Optic coloboma, vesicoureteral reflux, and renal anomalies
Parent terms: is a autosomal dominant disease; is a congenital anomalies of the kidney and urinary tract; is a kidney failure; is a coloboma; is a syndrome
